GO term: rRNA (uridine-N3-)-methyltransferase activity
Species: Macaca mulatta
Database: Gene Ontology annotations
Description: Catalysis of the reaction: S-adenosyl-L-methionine + rRNA = S-adenosyl-L-homocysteine + rRNA containing N3-methyluridine.
Identifier: GO:0070042
Parent terms: is a N-methyltransferase activity; is a rRNA (uridine) methyltransferase activity
Aspect: molecular function
Evidence codes: IEA electronic annotation

Genes annotated directly (2):
- ALG9 (ALG9 alpha-1,2-mannosyltransferase): enables, IEA
- FDXACB1 (ferredoxin-fold anticodon binding domain containing 1): enables, IEA
